IBIDS syndrome
Homo sapiens, Enrichr library Rare Diseases AutoRIF ARCHS4 Predictions

Set type: genes associated with a disease
Resource: https://amp.pharm.mssm.edu/geneshot/

Genes (200):
ABCC1, ABL1, ACIN1, ACTN4, ADAM15, ADIPOR2, AHCY, AKT1, AKT1S1, ANAPC2, ANKRD52, ANO6, AP3D1, APH1A, ATP13A3, B4GALT5, BAG6, BLTP2, CAD, CALR, CANT1, CARM1, CCDC47, CCDC71, CERS2,
CLTC, CLUH, CMTR1, CNOT1, CNOT12, CTNNA1, CYFIP1, DDB1, DDX21, DDX54, DHX37, DHX38, DIAPH1, DIDO1, EEF2, EIF3B, EIF4B, EIF4G1, EPHB4, EPOP, ERF, ETF1, FAM120A, FLII, FLNA,
GANAB, GATAD2A, GCN1, GPR107, GSPT1, GTF3C1, HDGF, HDLBP, HEATR1, HIRA, HMGXB3, HNRNPF, HNRNPL, HNRNPU, HNRNPUL1, HSPA9, HUWE1, HYOU1, IARS2, IER3, IGF2R, INCENP, INTS1, IPO7, IRAK1,
ISY1-RAB43, ITPKC, ITPR3, JUP, KDM5C, KHNYN, KHSRP, KIFC1, KPNB1, LAMP1, LARP1, LMNA, LMNB2, LONP1, LRP5, LRPPRC, LRRC59, MAFK, MAPKAPK2, MICALL1, MLEC, MOGS, MYBBP1A, MYH9, MYO1C,
MYO1E, NAA50, NACC1, NCAPD2, NCAPG2, NDST1, NECTIN2, NFKB2, NIBAN2, NOMO1, NOP14, NOP9, NPLOC4, NSUN2, NUP153, NUP188, NUP205, NUP98, OSBP, P4HB, PCNX3, PDIA4, PES1, PHRF1, PI4K2B,
PIEZO1, PIP5K1A, PLCB3, PLXNB2, PPIF, PRPF19, PRPF8, PRRC2A, PSMD3, PTBP1, PTPN1, PVR, RAB35, RAD23B, RCC2, RPN1, RRBP1, SACK1G, SACK1H, SBNO2, SCAF1, SDF4, SEC16A, SEC61A1, SENP3,
SEPTIN9, SLC12A4, SLC1A5, SLC38A2, SLC39A14, SLC39A7, SLC4A2, SLC7A1, SMARCD2, SMG5, SND1, SNX33, SNX9, SPHK1, SPSB1, SRXN1, SUPT6H, SURF4, SZRD1, TAOK2, TASOR2, TFDP1, TICAM1, TJP2, TKT,
TM9SF4, TMEM185B, TMEM63B, TNFRSF10B, TNIP1, TRAF7, TRAPPC10, TRIM25, TRIM28, TRIP10, TRIP12, TRRAP, U2AF2, UBE2Z, UBE3C, UBR4, UGGT1, UPF1, USP12, VARS1, VCP, WDR1, XPOT, ZC3H12A, ZDHHC5
